CENPH
Homo sapiens, miEAA, miRTarBase mature

microRNAs (8):
- hsa-miR-1468-3p
- hsa-miR-3613-3p
- hsa-miR-3675-3p
- hsa-miR-3688-5p
- hsa-miR-4470
- hsa-miR-4668-3p
- hsa-miR-605-5p
- hsa-miR-8063
